Phenotype: normal cell population growth during glucose starvation
Species: Schizosaccharomyces pombe
Database: PomBase single-locus phenotype annotations
Description: A cell growth phenotype in which cell population growth is normal (i.e. indistinguishable from wild type) under conditions of glucose starvation.
Identifier: FYPO:0004765
Synonyms: normal cell population growth during glucose depletion; normal cell population growth during glucose deprivation
Parent terms: is a normal cell population growth

Genes whose perturbation gives this phenotype (12):
- ght6 (plasma membrane glucose/fructose:proton symporter Ght6): ght6delta (deletion, cell growth assay) PMID:25411338
- ght3 (plasma membrane gluconate:proton symporter Ght3): ght3delta (deletion, cell growth assay) PMID:25411338
- ght2 (plasma membrane glucose/fructose:proton symporter Ght2): ght2delta (deletion, cell growth assay) PMID:25411338
- ght1 (plasma membrane high-affinity glucose:proton symporter Ght1): ght1delta (deletion, cell growth assay) PMID:25411338
- ght4 (hexose transporter Ght4): ght4delta (deletion, cell growth assay) PMID:25411338
- ght8 (hexose transporter Ght8): ght8delta (deletion, cell growth assay) PMID:25411338
- jmj2 (histone demethylase Jmj2): jmj2delta (deletion, cell growth assay) PMID:28600551
- ryh1 (Rab family GTPase Ryh1): ryh1-T25N (amino_acid_mutation, Not assayed or wild type, cell growth assay) PMID:25590601
- gad8 (serine/threonine protein kinase (AGC family) Gad8): gad8-K263C (amino_acid_mutation, Not assayed or wild type, cell growth assay) PMID:33137119
- jmj4 (histone demethylase Jmj4): jmj4delta (deletion, cell growth assay) PMID:28600551
- ght7 (hexose transporter Ght7): ght7delta (deletion, cell growth assay) PMID:25411338
- mst2 (histone acetyltransferase Mst2): mst2delta (deletion, cell growth assay) PMID:28600551
